Organism: Mus musculus
Source: Enrichr library Allen Brain Atlas
Set type: genes expressed above or below the brain average in a brain structure
Resource: http://www.brain-map.org/

Up-regulated or higher (300):
Abcg2, Acap3, Ccr10, Adamts13, Adcy4, Adcy6, Adgre5, Adm, Aebp1, Ahsg, Aldh16a1, Aldh18a1, Angel1, Ankdd1b, Antxr2, Anxa10, APOBEC3B, Apof, Artn, Asb2, Asgr2, Atg4a, Atp8b1, Atpsckmt, Aurkb,
Baiap2l2, Bambi, Bcl2l12, Bcl9l, Bik, Bnip2, Bnipl, Bpifb3, Bub1, C15ORF48, C16ORF93, C1ORF228, C2ORF82, C4ORF17, C4ORF26, C6ORF211, C9ORF85, Ca13, Ca5a, Capn9, Carns1, Cav1, Ccdc122, Ccdc14, Ccdc59,
Ccdc63, Ccdc93, Ccin, Cckar, Ccnb1, Ccr8, Ccrl2, Cd3d, Cd53, Cd74, Cdc42ep5, Cdh16, Cdh19, Cenpe, Cfb, Chad, Chrne, Cimap1c, Cldn10, Clec7a, Cmtm7, Col6a6, Commd1, Cops8, Cpa1,
Crabp2, Crisp2, Crtap, Scp2, Cyp27b1, Cyp2e1, CYP3A7, Dctd, Det1, Dlg5, Dmbt1, Dmrtb1, Dnase1l3, Ears2, Eddm3b, Efhc1, Emg1, Emp3, Entr1, Ephx3, Epx, Erich6b, Erlin1, Etaa1, F3,
Fam111a, Fastkd5, Fbxo43, Fcgr2b, Fgr, Fign, Flt3l, Fras1, Frrs1, Fxyd5, G3bp1, Galnt5, Gbp2, Gbp4, Gcc2, Gch1, Gja5, Glra3, Gnat2, Gnaz, Gnb1l, Gnmt, Gnrh1, Golph3l, Gpc6,
Gpr6, Gprc6a, Gstcd, Hhatl, Hnf4g, Hsd17b2, Hsd3b1, Hsd3b7, Htr5a, Hyal1, Icam1, Icos, Igbp1, Igsf6, Ikzf1, Il2rg, Impa2, Ino80c, Irak3, Jaml, Kcne4, Kcnk5, Klhl10, Klk12, Kprp,
Kremen2, Krt36, KRTAP13-2, Lamp3, Lat, Lck, Lenep, Lim2, Tgs1, Lipi, Lmbr1l, Lpin3, Lrba, Lrrc18, Lrrc69, Lsm12, Lypd1, Lysmd3, Macrod1, Mad2l1bp, Mael, Marcksl1, Matn1, Mcm4, Mdh1b,
Meltf, Mfng, Mfsd2b, Mmp11, Mmp28, Mogat2, Morn2, Mov10, Mpo, Mpzl3, Mrgprx2, Mro, Mst1r, Mtm1, Mtmr10, Mtrf1l, Mxd3, Myo1e, Mzf1, Nadsyn1, Nans, Nars2, Nle1, Nlrp4e, Nop16,
Noxa1, Nphs2, Nr1h4, Nrm, Nup43, Nupr1, Osgin1, Pabpc1l, Pah, Paqr3, Pbld1, Pde6a, Pdgfc, Pfas, Pfn3, Ggt1, Pign, Piwil1, Pla2g4b, Plac1, Plin5, Pnck, Pofut4, Pou2af1, Ppp1r7,
Prkcz, Proc, Prr15l, Prss21, Ptprh, Pum1, Pxn, Rasl11a, Rcc1l, Rccd1, REG1A, Rftn1, Riok1, Rnf183, Rnpepl1, Rspo3, Rsu1, Rtl3, Runx1t1, Scg2, Sdk1, Sectm1b, Sele, Wbp4, Sgk2,
Sim1, Slc13a3, Slc16a8, Slc1a7, SLC22A24, Slc25a32, Slc2a10, Slc34a2, Slc41a3, Slc43a1, Slc44a3, Slc67a2, Slc7a7, Smurf2, Snip1, Soat2, Spon2, Ston1, Tac1, Tap2, Tasp1, Tcf21, Tcf23, Tek, Tekt3,
Terf2ip, Thumpd1, Tinagl1, Tmem129, Tmem213, Tmem239, Tmprss11a, Tmprss11d, Tnfaip3, Trib3, Trim68, Trp73, TTC30A, Uhrf1, Unc119b, Vil1, Vwa2, Wdr55, Wnt1, Wnt3a, Zbtb12, Zbtb49, Zfp263, ZNF454, Zswim3

Down-regulated or lower (300):
Clasp1, Amigo1, Pgam1, Syne1, Scaf11, KIAA0930, Pfn2, Spop, Begain, Rragc, Snapc3, RPS4Y1, Ank, Arhgap21, Adprh, Idh3b, Prss16, Agl, Ptprm, Nr1d2, Atp5f1c, Atrx, Abi1, Rhog, Pcdhb15,
Asb13, Kcp, Idh3g, C5ORF51, Zfp91, Top1, E2f1, Scnm1, Med18, Pcm1, Pdia6, Lzts2, Cadps, Tubb2a, Psmb1, Hdx, Snx14, Nefl, Myd88, Cops6, Rbm15b, Rnf103, Ndor1, Aktip, Eid1,
Dcaf8, Nars1, Actr1a, Zfp655, Nktr, Psat1, Sbno1, Acsl6, Sirt2, ZNF23, Optc, Rp9, Pptc7, Phb1, Tubb2b, Iws1, Bcat1, Limk2, Trpm2, Dnajc27, Neu1, Klhdc3, Tecr, Hoxa5, Klhdc8a,
Ugcg, Dap3, Chchd3, Gcn1, Sf3b2, Fto, Atp6v1g2, Lnpep, Nsfl1c, Cd1d1, Sik3, Vapb, Tsga13, Reps2, Zdhhc9, Bsdc1, C17ORF62, Msl3, Top1mt, Pi4k2a, Ddit3, Fgf1, Tnrc6a, C14ORF93, Scarb2,
Metap1d, Prkca, Mmachc, Rbm5, Ctbp1, Amn, Get3, Cttnbp2nl, Dcn, Antkmt, Klhl17, Pcdh10, Gfi1b, Txndc17, Ivd, Taf15, Dnajc11, Bloc1s2, Tlcd3b, Acsl3, Rabac1, Kif5a, Scand1, ISY1-RAB43, Pfkl,
Nudt18, Gadd45a, Cntnap2, Paf1, Dmac2l, Chgb, Ubn2, Pacs1, Mknk1, Tyw1, Ndufs3, Espl1, Actg1, Tuba1a, Prkra, Eif4a2, C14ORF166, Cox7b, Ghitm, Zfp687, Pop4, Cops5, Atp2a2, Chchd2, Dhdds,
Slc12a5, Tmem242, Flnb, Pcgf2, Zbtb4, Glg1, Mus81, Gpat4, Adam15, Mrto4, Wbp2, Ptdss2, Aplp1, Nfat5, Gpm6a, Bysl, Slc35b1, Mtrr, C20ORF27, Zmynd19, Tpi1, Rps20, LOC102723899, Opa1, Pgap4,
Hcn4, Gpx4, Ube3c, Cmas, Dnm1, Mospd2, Tcf25, Itsn1, Dok1, Atp5f1a, Bbx, Dytn, Jam3, Med19, Pla2g5, Urgcp, Slc27a4, Cct6a, Drc4, Rnd3, Tom1l2, Pfdn5, Pusl1, Aldoa, Nde1,
Myl6, Eno2, Gga2, Bbc3, Snph, Hsp90b1, Zswim5, Ptgfrn, Klk9, Snx29, ACSM2A, Rpl15, Nr1i2, Hspa8, Eeig1, Ckap5, Phf3, Dlx3, Septin7, Rgs5, Zfp385a, Thy1, Nat8l, Aco2, Ciz1,
Trim3, Nfx1, Suclg1, Bcap31, Nfasc, Trap1, Snw1, Adgrg1, Pold4, Iars2, Mtrex, Kifap3, Asl, Galc, Tmt1a, Tmem238, KIAA1279, Cplx1, Morn1, Cyth1, Fbxl5, Tbcd, Tmem33, Flywch2, Cox19,
Dmap1, C5ORF49, Fnbp1, Maea, Daam1, Cops3, Pias2, Veph1, Psmd1, Smurf1, Cox4i1, Klc1, Immt, Drg1, Myh10, Hagh, Pmm2, Dand5, Kcna2, Rufy2, Pex16, Klc4, Fam193a, Unc5b, Coxfa4,
Hspa4, Pafah1b1, Stard5, Psmg1, Timm13, Mrfap1, Stk25, Rrp1b, Ring1, Fbxo3, Pcid2, Men1, Pnn, Cd248, Sod1, Rdh14, Bphl, Llgl1, Prep, Med12l, Kif7, Clk1, Lpin1, Nap1l3, Kbtbd11

Gene set: layer 1 of LOT
